# dysplastic nevus syndrome

Organism: Rattus norvegicus
Source: Alliance of Genome Resources disease annotations
Evidence codes: IEA electronic annotation

A syndrome that is characterized by the presence of multiple dysplastic nevi (atypical moles) and a history of melanoma in two family members.

Associated genes (2):
- Cdkn2a (cyclin-dependent kinase inhibitor 2A): implicated via orthology, IEA based on CDKN2A (Hsa), Cdkn2a (Mmu)
- Cdkn2b (cyclin-dependent kinase inhibitor 2B): implicated via orthology, IEA based on CDKN2A (Hsa)

Identifier: DOID:10041
Synonyms: B K mole syndrome; dysplastic nevi; dysplastic nevus; familial atypical multiple mole-melanoma; FAMMM; FAMM syndrome
Parent terms: is a autosomal dominant disease; is a syndrome; is a Nevus; is a Hereditary Neoplastic Syndromes
